Organism: Homo sapiens
Source: Enrichr library Rummagene signatures
Set type: gene sets mined from supplementary tables of open-access papers
Resource: https://rummagene.com/

Labelled up (99):
WNT2B, NEUROG2, DLX5, DLX6, LMX1B, HOXA13, MKX, EBF4, ARX, WNT16, INA, FEZF1, NKX6-1, NKX2-5, FEZF2, VSX1, EBF3, SIX3, TAL1, HOXB3, HOXB4, DLX2, SHISA3, SFRP1, OTP,
RORB, AMN, LHX6, PDX1, HAND2, DMRT3, NR2E1, SIM2, ZIC5, SHOX2, DHH, MEIS1, FGF9, DLX3, HOXC11, SHH, HOXC10, HES5, DPYSL2, EBF1, ROR2, SIX1, NKX2-8, OTX1, LHX1,
DMRT1, MSX1, EN1, HOXC6, EN2, CHRD, SOX6, DLX1, POU4F1, ISL2, EBF2, PROX1, WNT3, HAND1, LRP1, FIGLA, HOXC5, CDX2, VAX2, OTX2, HOXC9, WNT6, HMX2, TLX1, DLX4,
HOXB5, EMX1, HOXB9, NKX2-2, FOXD3, HOXB6, ASCL1, NEUROD2, SFRP2, PITX1, SFRP5, PITX2, ELAVL3, RAX, SHISA2, GSC, DLL3, TLX2, HOXC8, VAX1, ZIC2, TBX2, TBX4, DKK2

Gene set: PMC5120258-srep37393-s5.xlsx-developmental genes-UP
Study: PMC5120258
